# Fatty Liver, Alcoholic

Organism: Homo sapiens
Source: Harmonizome dataset HuGE Navigator Gene-Phenotype Associations
Set type: phenotype
Association: gene-phenotype associations by automated GWAS curation
Measurement: genetic association by text-mining

Genes (13):
CCL2, CCR2, CTLA4, GSTM1, GSTT1, HP, IL10, IL1B, MTTP, PEMT, PNPLA3, TGFB1, TNF
